Organism: Homo sapiens
Source: Gene Ontology annotations
Aspect: molecular function
Evidence codes: IBA biological aspect of ancestor; IDA direct assay; IEA electronic annotation

Genes annotated directly (2):
- ECM2 (extracellular matrix protein 2): enables, IBA; IEA
- THBS1 (thrombospondin 1): enables, IDA PMID:6693501

GO term: collagen V binding
Binding to a type V collagen trimer.
Identifier: GO:0070052
Parent terms: is a collagen binding
